gamolenic acid
Homo sapiens, DrugCentral

Targets (6):
- PPARD (peroxisome proliferator activated receptor delta): pIC50 6.12; nuclear hormone receptor
- F3 (coagulation factor III, tissue factor): pIC50 4.52; membrane receptor
- SRD5A2 (steroid 5 alpha-reductase 2): pIC50 4.85; enzyme
- PPARA (peroxisome proliferator activated receptor alpha): pIC50 6.57; nuclear hormone receptor
- PPARG (peroxisome proliferator activated receptor gamma): pIC50 5.66; nuclear hormone receptor
- FFAR1 (free fatty acid receptor 1): pEC50 5.33; gpcr
